Organism: Homo sapiens
Source: Harmonizome dataset Sanger Dependency Map Cancer Cell Line Proteomics
Set type: cell line
Association: gene-cell line associations by differential expression of genes across cell lines
Measurement: protein expression by mass spectrometry

Higher abundance (100):
MAN2B1, AKR7A2, ACTR3, NUCB2, WDR91, BST1, TPP1, CAPZB, XYLT1, PNO1, LAMC2, CAPS, BROX, CTPS1, ERLIN2, GLO1, FGF11, CRBN, CLIC1, C2CD2L, MEF2D, GRB2, GPALPP1, SATB1, ACTR2,
LAIR1, OSTF1, ZNF229, MARK2, CDC20, VPS29, SH3BGRL, NAPRT, VPS25, REPS1, HDDC3, STXBP2, PIK3C3, ZMPSTE24, TDRD7, PABPC3, ARPC3, IRF2BP2, RNH1, CBL, PGM2, RNASET2, PYCARD, LILRB4, SAMHD1,
LOC102723922, NAGA, ARPC5, PNP, CSF3, RUFY1, UBL5, CLEC11A, ARL8B, PPIE, PRKCD, CA2, ALAD, MYO15A, DPP7, PPCS, PPT1, RNASEL, CAPZA1, HEBP2, NCKIPSD, MEA1, ARPC1B, MICAL1, PREP,
ECHDC1, RNPEP, VAMP8, RMND5A, FILIP1L, CNPY3, CSTA, NCDN, SLC7A3, GPX1, PPIH, SMAP2, CTSG, ARPC4, CAP1, ARL8A, TOR2A, ARPC2, CAT, ALDH16A1, GSN, ARHGEF2, PLS1, ITGB2, PABPC4

Lower abundance (97):
- ACOT13 (acyl-CoA thioesterase 13)
- APOO (apolipoprotein O)
- B4GALT5 (beta-1,4-galactosyltransferase 5)
- C1orf122 (chromosome 1 open reading frame 122)
- CBLL1 (Cbl proto-oncogene like 1)
- CCDC137 (coiled-coil domain containing 137)
- CCDC86 (coiled-coil domain containing 86)
- CCNK (cyclin K)
- CDK16 (cyclin dependent kinase 16)
- CELF1 (CUGBP Elav-like family member 1)
- CHLSN (cholesin)
- CHST14 (carbohydrate sulfotransferase 14)
- CISD1 (CDGSH iron sulfur domain 1)
- COPRS (coordinator of PRMT5 and differentiation stimulator)
- COX19 (cytochrome c oxidase assembly factor COX19)
- DBN1 (drebrin 1)
- DDX47 (DEAD-box helicase 47)
- DOCK7 (dedicator of cytokinesis 7)
- EEF2K (eukaryotic elongation factor 2 kinase)
- ESRRB (estrogen related receptor beta)
- EXD2 (exonuclease 3'-5' domain containing 2)
- FAHD1 (FAH domain containing oxaloacetate decarboxylase 1)
- FAM162A (family with sequence similarity 162 member A)
- FAM50A (family with sequence similarity 50 member A)
- FAT1 (FAT atypical cadherin 1)
- FLNA (filamin A)
- FLOT1 (flotillin 1)
- FRA1D (fragile site, aphidicolin type, common, fra(1)(p22))
- GLYCTK (glycerate kinase)
- GNPNAT1 (glucosamine-phosphate N-acetyltransferase 1)
- GOLGA4 (golgin A4)
- GOT1 (glutamic-oxaloacetic transaminase 1)
- GOT2 (glutamic-oxaloacetic transaminase 2)
- GTF2E2 (general transcription factor IIE subunit 2)
- HMGN4 (high mobility group nucleosomal binding domain 4)
- ISY1 (ISY1 spliceosome associated protein)
- KNOP1 (lysine rich nucleolar protein 1)
- LACTB (lactamase beta)
- LGALS3BP (galectin 3 binding protein)
- LOC100421265
- LOC646626
- MECP2 (methyl-CpG binding protein 2)
- MED1 (mediator complex subunit 1)
- MRPS16 (mitochondrial ribosomal protein S16)
- MRPS18B (mitochondrial ribosomal protein S18B)
- MRPS22 (mitochondrial ribosomal protein S22)
- MRPS25 (mitochondrial ribosomal protein S25)
- MRPS26 (mitochondrial ribosomal protein S26)
- MRPS28 (mitochondrial ribosomal protein S28)
- MRPS6 (mitochondrial ribosomal protein S6)
- MTERF3 (mitochondrial transcription termination factor 3)
- MTX2 (metaxin 2)
- MUC16 (mucin 16, cell surface associated)
- MYOF (myoferlin)
- NBEAL1 (neurobeachin like 1)
- NDRG3 (NDRG family member 3)
- NFATC2 (nuclear factor of activated T cells 2)
- NOP2 (NOP2 nucleolar protein)
- NPM3 (nucleophosmin/nucleoplasmin 3)
- NUP153 (nucleoporin 153)
- PAK1IP1 (PAK1 interacting protein 1)
- PELP1 (proline, glutamate and leucine rich protein 1)
- PHB1 (prohibitin 1)
- PHB2 (prohibitin 2)
- PHF23 (PHD finger protein 23)
- PLBD2 (phospholipase B domain containing 2)
- POLB (DNA polymerase beta)
- POP7 (POP7 ribonuclease P/MRP subunit)
- PPP2R5E (protein phosphatase 2 regulatory subunit B'epsilon)
- PRP4K (pre-mRNA processing factor kinase PRP4K)
- PRR3 (proline rich 3)
- PSMB5 (proteasome 20S subunit beta 5)
- PYCR1 (pyrroline-5-carboxylate reductase 1)
- QSOX2 (quiescin sulfhydryl oxidase 2)
- RAB7B (RAB7B, member RAS oncogene family)
- RCN2 (reticulocalbin 2)
- REXO4 (RNA exonuclease 4)
- RRP7A (ribosomal RNA processing 7 homolog A)
- SCO1 (synthesis of cytochrome C oxidase 1)
- SIRT3 (sirtuin 3)
- SLC23A3 (solute carrier family 23 member 3)
- SMC6 (structural maintenance of chromosomes 6)
- SOAT1 (sterol O-acyltransferase 1)
- SPESP1 (sperm equatorial segment protein 1)
- STX8 (syntaxin 8)
- SUN5 (Sad1 and UNC84 domain containing 5)
- TACO1 (translational activator of cytochrome c oxidase I)
- TAF9 (TATA-box binding protein associated factor 9)
- TIMM21 (translocase of inner mitochondrial membrane 21)
- TPBG (trophoblast glycoprotein)
- UBE2Z (ubiquitin conjugating enzyme E2 Z)
- USP36 (ubiquitin specific peptidase 36)
- UTP4 (UTP4 small subunit processome component)
- VAPB (VAMP associated protein B and C)
- VPS13A (vacuolar protein sorting 13 homolog A)
- WDR18 (WD repeat domain 18)
- ZBTB48 (zinc finger and BTB domain containing 48)

Gene list: THP-1
Link: https://cellmodelpassports.sanger.ac.uk/passports/SIDM01172
